# Subacute progressive viral hepatitis

Organism: Homo sapiens
Source: Human Phenotype Ontology gene annotations

Genes with this phenotype in their diseases (9):
- IGF2R (insulin like growth factor 2 receptor): hepatocellular carcinoma (OMIM:114550)
- PDGFRL (platelet derived growth factor receptor like): hepatocellular carcinoma (OMIM:114550)
- CTNNB1 (catenin beta 1): hepatocellular carcinoma (OMIM:114550)
- TP53 (tumor protein p53): hepatocellular carcinoma (OMIM:114550)
- PIK3CA (phosphatidylinositol-4,5-bisphosphate 3-kinase catalytic subunit alpha): hepatocellular carcinoma (OMIM:114550)
- MET (MET proto-oncogene, receptor tyrosine kinase): hepatocellular carcinoma (OMIM:114550)
- APC (APC regulator of Wnt signaling pathway): hepatocellular carcinoma (OMIM:114550)
- AXIN1 (axin 1): hepatocellular carcinoma (OMIM:114550)
- CASP8 (caspase 8): hepatocellular carcinoma (OMIM:114550)

Identifier: HP:0006572
Parent terms: is a Viral hepatitis
